Regulation of Metabolic Process (GO:0019222)
Homo sapiens, Enrichr library GO Biological Process 2026

Set type: genes annotated to a Gene Ontology biological process
Resource: http://www.geneontology.org/

Genes (34):
- RAC2 (Rac family small GTPase 2)
- COQ7 (coenzyme Q7, hydroxylase)
- TCF7L2 (transcription factor 7 like 2)
- NCOR2 (nuclear receptor corepressor 2)
- CXXC5 (CXXC finger protein 5)
- ARF4 (ARF GTPase 4)
- PDK3 (pyruvate dehydrogenase kinase 3)
- PRKN (parkin RBR E3 ubiquitin protein ligase)
- NOXO1 (NADPH oxidase organizer 1)
- HTN1 (histatin 1)
- STK17A (serine/threonine kinase 17a)
- PDK4 (pyruvate dehydrogenase kinase 4)
- PARL (presenilin associated rhomboid like)
- PINK1 (PTEN induced kinase 1)
- GNB3 (G protein subunit beta 3)
- PID1 (phosphotyrosine interaction domain containing 1)
- RBPJ (recombination signal binding protein for immunoglobulin kappa J region)
- SELENOS (selenoprotein S)
- CHRNA9 (cholinergic receptor nicotinic alpha 9 subunit)
- BCO2 (beta-carotene oxygenase 2)
- MFAP4 (microfibril associated protein 4)
- CHCHD2 (coiled-coil-helix-coiled-coil-helix domain containing 2)
- PPARA (peroxisome proliferator activated receptor alpha)
- FOXM1 (forkhead box M1)
- LRRK2 (leucine rich repeat kinase 2)
- CYP1B1 (cytochrome P450 family 1 subfamily B member 1)
- PDK2 (pyruvate dehydrogenase kinase 2)
- RAC1 (Rac family small GTPase 1)
- EIF6 (eukaryotic translation initiation factor 6)
- CHRNA7 (cholinergic receptor nicotinic alpha 7 subunit)
- RNF41 (ring finger protein 41)
- TNF (tumor necrosis factor)
- RNF34 (ring finger protein 34)
- NOXA1 (NADPH oxidase activator 1)
